# regulation of axonogenesis

Organism: Caenorhabditis elegans
Source: Gene Ontology annotations
Aspect: biological process
Evidence codes: IBA biological aspect of ancestor; IMP mutant phenotype

Any process that modulates the frequency, rate or extent of axonogenesis, the generation of an axon, the long process of a neuron.

Genes annotated directly (5):
- unc-37 (Transcription factor unc-37): involved in, IMP PMID:11245684
- max-2 (Serine/threonine-protein kinase max-2;non-specific serine/threonine protein kinase): involved in, IBA
- unc-4 (Homeobox protein unc-4): involved in, IMP PMID:11245684
- rga-5 (Rho-GAP domain-containing protein): involved in, IBA
- pak-1 (Serine/threonine-protein kinase pak-1): involved in, IBA

Further genes annotated to more specific terms (26):
cebp-1, clec-38, dlk-1, efa-6, ets-4, fsn-1, glo-4, ima-3, kin-20, mak-2, mek-1, mkk-4, mlk-1, plx-2, pmk-3, png-1, ppm-2, rig-6, rpm-1, slt-1, unc-119, unc-40, unc-5, unc-53, vhp-1,
zag-1

Identifier: GO:0050770
Parent terms: is a regulation of neuron projection development; is a regulation of anatomical structure morphogenesis
Regulates: regulates axonogenesis
Child terms with annotated genes: regulation of collateral sprouting (3); negative regulation of axonogenesis (11); positive regulation of axonogenesis (14)
